Relations of Homo sapiens ZNF845 in curated interaction databases, through Pathway Commons

ZNF845 interacts with ADARB1 (BioGRID) [PMID 33961781]; CCDC137 (BioGRID) [PMID 33961781]; CUL9 (BioGRID) [PMID 33961781]; ESR2 (BioGRID) [PMID 29509190]; GLI4 (BioGRID) [PMID 33961781]; GPATCH4 (IntAct/BioGRID) [PMID 28514442, 33961781]; H3-3A (BioGRID) [PMID 36089195]; H3-3B (BioGRID) [PMID 36089195]; H3C1 (BioGRID) [PMID 36089195]; H3C10 (BioGRID) [PMID 36089195]; H3C11 (BioGRID) [PMID 36089195]; H3C12 (BioGRID) [PMID 36089195]; H3C2 (BioGRID) [PMID 36089195]; H3C3 (BioGRID) [PMID 36089195]; H3C4 (BioGRID) [PMID 36089195]; H3C6 (BioGRID) [PMID 36089195]; H3C7 (BioGRID) [PMID 36089195]; H3C8 (BioGRID) [PMID 36089195]; H4C1 (BioGRID) [PMID 30804502]; H4C11 (BioGRID) [PMID 30804502]; H4C12 (BioGRID) [PMID 30804502]; H4C13 (BioGRID) [PMID 30804502]; H4C14 (BioGRID) [PMID 30804502]; H4C15 (BioGRID) [PMID 30804502]; H4C16 (BioGRID) [PMID 30804502].
ZNF845 interacts with H4C2 (BioGRID) [PMID 30804502]; H4C3 (BioGRID) [PMID 30804502]; H4C4 (BioGRID) [PMID 30804502]; H4C5 (BioGRID) [PMID 30804502]; H4C6 (BioGRID) [PMID 30804502]; H4C8 (BioGRID) [PMID 30804502]; H4C9 (BioGRID) [PMID 30804502]; LYAR (BioGRID) [PMID 33961781]; MPHOSPH8 (IntAct/BioGRID) [PMID 26496610]; NEIL1 (BioGRID) [PMID 33961781]; OASL (BioGRID) [PMID 33961781]; PNMA8A (BioGRID) [PMID 33961781]; PRKRA (BioGRID) [PMID 33961781]; PURG (BioGRID) [PMID 33961781]; RBM4B (BioGRID) [PMID 33961781]; RNF4 (BioGRID) [PMID 29180619]; RPL13 (BioGRID) [PMID 33961781]; RPL3 (BioGRID) [PMID 33961781]; RPL36 (BioGRID) [PMID 33961781]; RPL4 (BioGRID) [PMID 33961781]; RSL1D1 (BioGRID) [PMID 33961781]; SART3 (IntAct/BioGRID) [PMID 28514442]; TRIM28 (IntAct/BioGRID) [PMID 28514442, 33961781, 35271311]; VIRMA (BioGRID) [PMID 29507755]; ZNF418 (BioGRID) [PMID 33961781].
ZNF845 interacts with ZNF467 (BioGRID) [PMID 33961781].